# GGAGUGC

Organism: Mus musculus
Source: miEAA, miRBase Seed family mature

microRNAs (1):
- mmu-miR-3060-5p
